'de novo' UMP biosynthetic process
Dictyostelium discoideum, Gene Ontology annotations

The chemical reactions and pathways resulting in the formation of UMP, uridine monophosphate, starting with the synthesis of (S)-dihydroorotate from bicarbonate; UMP biosynthesis may either occur via reduction by quinone, NAD+ or oxygen.

Identifier: GO:0044205
Synonyms: 'de novo' UMP biosynthesis
Parent terms: is a UMP biosynthetic process
Aspect: biological process
Evidence codes: IEA electronic annotation

Genes annotated directly (3):
- pyr1-3 (aspartate carbamoyltransferase): involved in, IEA
- pyr4 (dihydroorotate dehydrogenase): involved in, IEA
- pyr56 (UMP synthase): involved in, IEA
